Gene list: PMC10121712-41467 2023 37437 MOESM21 ESM.xlsx-LDAM-Down
Species: Homo sapiens
Database: Enrichr library Rummagene signatures
Study: PMC10121712
Set type: gene sets mined from supplementary tables of open-access papers
Resource: https://rummagene.com/

Labelled down (265):
ACRBP, ACVR2B, ADAM8, ADAMTS10, ADAMTS16, ADRB1, ADRB2, ANKRD11, ANO7, ANP32B, APBB3, APC, ARHGAP11A, ARHGAP30, ARHGEF12, ASH1L, ATAT1, ATP8B2, ATRX, AXL, BACH2, BAZ2B, BHLHE40, BHLHE41, BOD1L1,
BPTF, BRF1, C3, CCDC134, CCDC142, CCDC88A, CCNL2, CCNT2, CD44, CD52, CD72, CD74, CDK11A, CDK11B, CDK13, CDK5R1, CDKN1A, CH25H, CHD2, CHD7, CHD9, CHST12, CHST7, CHUK, CITED2,
CLEC7A, CLK2, COL27A1, CSF2RA, CX3CR1, CXCL13, CYBB, CYP27A1, DDX31, DDX5, DDX6, DDX60, DHX9, DIDO1, DOLPP1, DST, DTYMK, E4F1, EIF3A, EIF4ENIF1, EPC1, EVL, FAM193B, FBXL20, FGD3,
FLT1, FNBP4, FUS, GAB2, GAB4, GADD45G, GAL3ST4, GIGYF1, GNA11, GOLGA4, GP9, GPR183, GSK3B, HAGHL, HCAR2, HCAR3, HDAC10, HDC, HDGFL2, HERC1, HGH1, HNRNPDL, HNRNPH1, HNRNPH3, HP,
HPR, HTATSF1, HTRA3, HYAL3, IFFO1, IFIT1, IFIT1B, IFITM2, IFITM3, IGFBP4, IL10RA, IL2RG, IL7R, INKA1, INO80D, INSR, IRF7, JMY, JRKL, KCNA3, KCTD10, KLF2, KLF4, KLF7, KLHDC8B,
KLRD1, KMT2A, KMT2C, KMT2D, KMT2E, LAT2, LIME1, LPAR6, LRRC45, LUC7L3, LYL1, MACF1, MAP2K7, MAP4, MAP4K4, MAU2, MGAT1, MIIP, MKI67, MMP14, MYCBP2, MYO5A, MYSM1, NAV2, NIPBL,
NOL8, NOS1AP, NRDC, NRP1, NSD1, NUFIP2, NXF1, OAS3, PADI4, PANK4, PAXBP1, PCM1, PDCD1, PDE1B, PDGFA, PEAR1, PGLYRP1, PHIP, PLXNA4, PLXNC1, PNISR, PPOX, PRPF38B, PRRC2C, PTCHD1,
PTGER4, PVR, RAB24, RAMP1, RANBP6, RASA4, RASA4B, RASGRP4, RBM25, REEP4, RFNG, RGL2, RICTOR, RIPOR2, RNF215, ROCK1, RPS6KB1, RPS6KB2, RSAD2, SAFB2, SAMD9L, SAP130, SETD5, SFI1, SH3PXD2A,
SLC16A6, SLC20A1, SLC25A37, SLC2A6, SLC35E2A, SLC35E2B, SLC39A7, SLK, SMG1, SNRNP70, SNX29, SNX29P2, SON, SPEN, SPPL2B, SREK1, STING1, STX5, SUGP2, SYT6, TAOK1, TCIRG1, TET2, TET3, TGFBI,
THBS2, THOC2, TMEM176A, TMEM176B, TMEM179B, TMF1, TNIP2, TNRC6B, TRAF3IP3, TRAK2, TRIM26, TRIM41, TRIP6, TTC14, UBN2, ULK3, USP34, UTRN, VAMP1, VASH1, VPS13D, WDR83, WNK1, WNK4, WSB1,
XDH, ZBTB20, ZBTB48, ZC3H13, ZCCHC7, ZDHHC12, ZEB1, ZFHX3, ZFP36, ZFP69, ZGPAT, ZNF276, ZRSR2, ZRSR2P1, ZW10
